collagen disease
Homo sapiens, Harmonizome dataset DISEASES Curated Gene-Disease Association Evidence Scores

Set type: disease
Association: gene-disease associations by integrating evidence from manual literature curation
Measurement: association by literature curation

Genes (20):
STAT4 COL5A2 BLK DSE B4GALT7 TNFSF4 FKBP14 ADAMTS2 SLC39A13 COL1A2 COL3A1 PTPN22 BANK1 B3GALT6 PLOD1 TNXB COL1A1 COL5A1 IRF5 CHST14
